dihydrofolate metabolic process
Mus musculus, Gene Ontology annotations

The chemical reactions and pathways involving dihydrofolate, the dihydroxylated derivative of folate.

Identifier: GO:0046452
Synonyms: dihydrofolate metabolism
Parent terms: is a folic acid-containing compound metabolic process; is a dicarboxylic acid metabolic process
Aspect: biological process
Evidence codes: IBA biological aspect of ancestor; IEA electronic annotation; ISO sequence orthology

Genes annotated directly (2):
- Atic (5-aminoimidazole-4-carboxamide ribonucleotide formyltransferase/IMP cyclohydrolase): involved in, ISO; IEA
- Dhfr (dihydrofolate reductase): involved in, IBA; ISO
